Candidatus Cloacimonas acidaminivorans str. Evry: curated Gene Ontology annotations
Source: UniProt-GOA
Evidence codes: EXP inferred from experiment; IDA direct assay

3-keto-5-aminohexanoate cleavage activity (molecular function, GO:0043720)
- kce (3-keto-5-aminohexanoate cleavage enzyme): enables, EXP PMID:21632536

protein homodimerization activity (molecular function, GO:0042803)
- kat (3-aminobutyryl-CoA aminotransferase): enables, IDA PMID:21826218

pyridoxal phosphate binding (molecular function, GO:0030170)
- kat: enables, IDA PMID:21826218

transaminase activity (molecular function, GO:0008483)
- kat: enables, IDA PMID:21826218

L-lysine fermentation (biological process, GO:0019475)
- kat: involved in, IDA PMID:21826218
